MP_ABNORMAL_MITOTIC_SPINDLE_MORPHOLOGY
Mus musculus, MSigDB 2026.2.Mm, Mammalian Phenotype Ontology

any structural anomaly in the formation of the ellipsoidal (bipolar) collection of fibers visible during nuclear division and cytokinesis responsible for accurate segregation of chromosomes during mitosis

Exact source: MP:0009760

Members (34):
- Tle6 (transducin-like enhancer of split 6)
- Cpap (centrosome assembly and centriole elongation protein)
- Birc5 (baculoviral IAP repeat-containing 5)
- Ctnnd1 (catenin delta 1)
- Bub1b (BUB1B, mitotic checkpoint serine/threonine kinase)
- Haus6 (HAUS augmin-like complex, subunit 6)
- Mcph1 (microcephaly, primary autosomal recessive 1)
- Cep135 (centrosomal protein 135)
- Lats1 (large tumor suppressor)
- Aurka (aurora kinase A)
- Btrc (beta-transducin repeat containing protein)
- Tpx2 (TPX2, microtubule-associated)
- Wdr62 (WD repeat domain 62)
- Eml1 (echinoderm microtubule associated protein like 1)
- Katnb1 (katanin p80 (WD40-containing) subunit B 1)
- Cep57 (centrosomal protein 57)
- Aurkb (aurora kinase B)
- Fbxo5 (F-box protein 5)
- Magoh (mago homolog, exon junction complex core component)
- Plk1 (polo like kinase 1)
- Pkhd1 (polycystic kidney and hepatic disease 1)
- Usp44 (ubiquitin specific peptidase 44)
- Tubg1 (tubulin, gamma 1)
- Snhg15 (small nucleolar RNA host gene 15)
- Bub1 (BUB1, mitotic checkpoint serine/threonine kinase)
- Prickle1 (prickle planar cell polarity protein 1)
- Nin (ninein)
- Kif18a (kinesin family member 18A)
- Cep63 (centrosomal protein 63)
- Cdk5rap2 (CDK5 regulatory subunit associated protein 2)
- Pcnt (pericentrin (kendrin))
- Ccp110 (centriolar coiled coil protein 110)
- Col1a1 (collagen, type I, alpha 1)
- Nusap1 (nucleolar and spindle associated protein 1)
